Organism: Homo sapiens
Source: Gene Ontology annotations
Aspect: biological process
Evidence codes: IBA biological aspect of ancestor; IEA electronic annotation; ISS sequence or structural similarity

Genes annotated directly (2):
- VTI1A (vesicle transport through interaction with t-SNAREs 1A): involved in, ISS; IBA
- USO1 (USO1 vesicle transport factor): involved in, IEA

Genes annotated directly: involved in, IBA (6):
VTI1B, YIPF4, YIPF7, YIPF5, BET1, VAMP7

GO term: vesicle fusion with Golgi apparatus
The joining of the lipid bilayer membrane around a vesicle to the lipid bilayer membrane around the Golgi.
Identifier: GO:0048280
Parent terms: is a vesicle fusion; is a Golgi organization; part of Golgi vesicle transport
